Relations of Homo sapiens CD84 in curated interaction databases, through Pathway Commons

CD84 interacts with ABL2 (IntAct) [PMID 23322602]; CUL3 (IntAct/BioGRID) [PMID 21145461]; PTPN11 (BioGRID) [PMID 11689425]; SH2D1A (BIND/IntAct/BioGRID/HPRD) [PMID 11389028, 11477068, 12115647, 12225753, 12928397]; SH2D1B (IntAct/BioGRID/HPRD) [PMID 11689425, 12115647, 12928397, 23322602].